# neurodevelopmental disorder with dysmorphic facies and thin corpus callosum

Organism: Drosophila melanogaster
Source: Alliance of Genome Resources disease annotations
Evidence codes: IEA electronic annotation

An autosomal dominant intellectual developmental disorder characterized by global developmental delay, impaired intellectual development with poor or absent speech and language, dysmorphic facial features, and corpus callosum abnormalities that has material basis in heterozygous mutation in the SUPT16H gene on chromosome 14q11.2.

Associated genes (1):
- dre4 (dre4): implicated, CEC (P{TRiP.GL00017}unspecified) PMID:36255738; CEC (P{TRiP.HMS01332}unspecified) PMID:36255738; CEC (dre4<KO1>) PMID:36255738 | implicated via orthology, IEA based on SUPT16H (Hsa)

Identifier: DOID:0070469
Synonyms: NEDDFAC; SUPT16H-RELATED CONDITION
Parent terms: is a autosomal dominant intellectual developmental disorder; is a Facies; is a Agenesis of Corpus Callosum
